# core promoter sequence-specific DNA binding

Organism: Homo sapiens
Source: Gene Ontology annotations
Aspect: molecular function
Evidence codes: IBA biological aspect of ancestor; IC inferred by curator; IDA direct assay; IEA electronic annotation; IMP mutant phenotype; IPI physical interaction; ISS sequence or structural similarity; NAS non-traceable author statement

Binding to a sequence of DNA that is part of a core promoter region. The core promoter is composed of the transcription start site and binding sites for the RNA polymerase and the basal transcription machinery. The transcribed region might be described as a gene, cistron, or operon.

Genes annotated directly (20):
- AGO1 (argonaute RISC component 1): enables, IMP (has input IL2) PMID:25336585
- AGO2 (argonaute RISC catalytic component 2): enables, IMP (has input IL2) PMID:25336585
- DRAP1 (DR1 associated protein 1): enables, IBA
- FOXP1 (forkhead box P1): enables, IDA PMID:28218735
- HDAC1 (histone deacetylase 1): enables, IDA PMID:23629966
- ISL1 (ISL LIM homeobox 1): enables, IEA
- JPH2 (junctophilin 2): enables, ISS
- KCNIP3 (potassium voltage-gated channel interacting protein 3): enables, IEA
- KLF10 (KLF transcription factor 10): enables, ISS; IEA
- MMP12 (matrix metallopeptidase 12): enables, IMP PMID:24784232
- MYC (MYC proto-oncogene, bHLH transcription factor): enables, IDA (has input VEGFA; occurs in endothelial cell of umbilical vein) PMID:30873824
- NPM1 (nucleophosmin 1): enables, IDA PMID:19160485
- NR3C1 (nuclear receptor subfamily 3 group C member 1): enables, IDA (has input TSC22D3) PMID:17081986
- SNAPC3 (small nuclear RNA activating complex polypeptide 3): contributes to, IBA
- TAF4 (TATA-box binding protein associated factor 4): contributes to, IDA PMID:15601843
- TBP (TATA-box binding protein): enables, IDA PMID:9841876
- THAP11 (THAP domain containing 11): enables, IDA PMID:23408857
- TP53 (tumor protein p53): enables, IDA (part of type II interferon-mediated signaling pathway) PMID:23629966
- ZBTB17 (zinc finger and BTB domain containing 17): enables, IDA PMID:19160485
- ZNF143 (zinc finger protein 143): enables, IDA PMID:17092945; IDA PMID:21177654; IDA PMID:23408857; IEA

Shown not to apply (1):
- PARK7 (Parkinsonism associated deglycase): enables, IC PMID:15790595

Complexes and other annotated entities (16):
- NSL histone acetyltransferase complex: enables, IPI PMID:25971333
- FOXP2 transcription factor homodimer: enables, IDA PMID:16407075
- FOXP3 transcription factor homodimer: enables, IDA PMID:25567984
- INO80 chromatin remodeling complex: enables, IPI PMID:26340092
- MBD3/NuRD nucleosome remodeling and deacetylase complex: enables, NAS PMID:22560079
- GCN5-containing ATAC complex: enables, IPI PMID:19936620
- NuRF chromatin remodeling complex: enables, IPI PMID:14609955
- NuA4 histone acetyltransferase complex: enables, IDA PMID:27153538
- FOXP1 transcription factor homodimer: enables, IDA PMID:28218735
- MBD2/NuRD nucleosome remodeling and deacetylase complex: enables, NAS PMID:9790534
- FOXP2-FOXP4 transcription factor complex: enables, NAS PMID:25027557
- FOXP1-FOXP4 transcription factor complex: enables, NAS PMID:25027557
- HBO1-4.1 histone acetyltransferase complex: enables, IDA PMID:22144582
- TFTC histone acetylation complex: enables, IDA PMID:9603525
- HBO1-5.1 histone acetyltransferase complex: enables, IDA PMID:22144582
- FOXP1-FOXP2 transcription factor complex: enables, NAS PMID:25027557

Further genes annotated to more specific terms (28):
- H2AZ1 (H2A.Z variant histone 1)
- CEBPB (CCAAT enhancer binding protein beta)
- TBPL1 (TATA-box binding protein like 1)
- SMARCA4 (SWI/SNF related BAF chromatin remodeling complex subunit ATPase 4)
- STAT1 (signal transducer and activator of transcription 1)
- H3-3A (H3.3 histone A)
- AR (androgen receptor)
- TAF1C (TATA-box binding protein associated factor, RNA polymerase I subunit C)
- GTF2B (general transcription factor IIB)
- FOS (Fos proto-oncogene, AP-1 transcription factor subunit)
- GBX2 (gastrulation brain homeobox 2)
- RFX7 (regulatory factor X7)
- RRN3 (RNA polymerase I transcription factor RRN3)
- UBTFL1 (upstream binding transcription factor like 1)
- PAX6 (paired box 6)
- BAZ2A (bromodomain adjacent to zinc finger domain 2A)
- REST (RE1 silencing transcription factor)
- EZH2 (enhancer of zeste 2 polycomb repressive complex 2 subunit)
- RUVBL2 (RuvB like AAA ATPase 2)
- GTF2A1 (general transcription factor IIA subunit 1)
- SMARCB1 (SWI/SNF related BAF chromatin remodeling complex subunit B1)
- TAF1 (TATA-box binding protein associated factor 1)
- TAF1B (TATA-box binding protein associated factor, RNA polymerase I subunit B)
- UBTF (upstream binding transcription factor)
- RELA (RELA proto-oncogene, NF-kB subunit)
- UBTFL6 (UBTF like 6 (pseudogene))
- GTF2A1L (general transcription factor IIA subunit 1 like)
- POU2F1 (POU class 2 homeobox 1)

Identifier: GO:0001046
Parent terms: is a transcription cis-regulatory region binding
Child terms with annotated genes: RNA polymerase II core promoter sequence-specific DNA binding (21); RNA polymerase I core promoter sequence-specific DNA binding (10)
